UBE4B
Homo sapiens, miEAA, NPInter mature

microRNAs (85):
- hsa-miR-607
- hsa-miR-4285
- hsa-miR-3123
- hsa-miR-532-3p
- hsa-miR-203a-3p
- hsa-miR-580-3p
- hsa-miR-646
- hsa-miR-1307-3p
- hsa-miR-2278
- hsa-miR-141-3p
- hsa-miR-302a-3p
- hsa-miR-581
- hsa-miR-26b-3p
- hsa-miR-1264
- hsa-miR-214-3p
- hsa-miR-498-5p
- hsa-miR-504-5p
- hsa-miR-431-3p
- hsa-miR-548g-3p
- hsa-miR-4298
- hsa-miR-186-3p
- hsa-miR-15b-3p
- hsa-miR-137-3p
- hsa-miR-4465
- hsa-miR-4270
- hsa-miR-4297
- hsa-miR-548f-3p
- hsa-miR-196a-3p
- hsa-miR-548a-3p
- hsa-miR-4272
- hsa-miR-589-3p
- hsa-miR-3163
- hsa-miR-1321
- hsa-miR-199b-3p
- hsa-miR-567
- hsa-miR-195-3p
- hsa-miR-362-3p
- hsa-miR-200a-3p
- hsa-miR-424-3p
- hsa-miR-1290
- hsa-miR-328-3p
- hsa-miR-29b-1-5p
- hsa-miR-497-3p
- hsa-miR-588
- hsa-miR-126-3p
- hsa-miR-761
- hsa-miR-939-5p
- hsa-miR-183-3p
- hsa-miR-500b-5p
- hsa-miR-4251
- hsa-miR-1297
- hsa-miR-505-3p
- hsa-miR-196b-3p
- hsa-miR-3126-3p
- hsa-miR-548e-3p
- hsa-miR-199a-3p
- hsa-miR-501-3p
- hsa-miR-365a-3p
- hsa-miR-3128
- hsa-miR-29b-2-5p
- hsa-miR-562
- hsa-miR-584-5p
- hsa-miR-655-3p
- hsa-miR-16-1-3p
- hsa-miR-876-3p
- hsa-miR-26a-2-3p
- hsa-miR-218-2-3p
- hsa-miR-548l
- hsa-miR-15a-3p
- hsa-miR-1279
- hsa-miR-146a-3p
- hsa-miR-500a-3p
- hsa-miR-3162-5p
- hsa-miR-10a-3p
- hsa-miR-548c-3p
- hsa-miR-657
- hsa-miR-605-5p
- hsa-miR-98-5p
- hsa-miR-1302
- hsa-miR-548d-3p
- hsa-miR-582-3p
- hsa-miR-875-3p
- hsa-miR-1915-3p
- hsa-miR-548x-3p
- hsa-miR-1299
